Organism: Homo sapiens
Source: ChEA3, ARCHS4 co-expression library
Content: the 300 genes whose expression follows the factor's most closely across public RNA-seq samples

Co-expressed genes (300):
ZFP42, L1TD1, TERF1, CRIPTO, ABHD12B, DPPA4, USP44, POLR3G, VRTN, PHC1, HHLA1, PRDM14, TRIM71, NR6A1, VASH2, C13orf42, DNMT3B, NANOGP8, CNMD, ZSCAN10, GLB1L3, RBPMS2, SEMA6A, APELA, SALL4,
CRIPTO3, LIN28A, SINHCAF, HELLS, SLC7A3, RPL39L, SEPHS1, SNRPN, CYP2S1, ZNF850, AASS, POU5F1, SKIL, CECR2, EPHA1, ANKRD18CP, MSH2, VSIG10, NKX1-2, ZNF90, EIF4E, GJC1, HLA-DPB2, FAM221A, JARID2,
TCF7L1, TRIML2, CLN8, NLGN4X, LRRK1, ZBTB8B, B3GNT7, SLC16A1, DNMT3A, UGP2, AK4, BEND3, JADE1, TENT5B, FAM124A, ZNF121, LRAT, CA5A, LARP7, KNOP1, ZNF793, SALL2, NPM1, ZNF826P, NASP,
ZNF814, GEMIN6, LSM12, ALDH7A1, MRPL42, PIF1, PDPN, ARID3B, ZNF556, TSSC2, CHEK2, PPP1R9B, MTA3, ZIC2, PAICS, CXADR, ZBTB3, SDF4, NANOGP1, BMPR1A, ZBTB8A, NUDT15, CLDN6, MPV17L, CD24,
ATXN3, NPFFR1, TCF23, SET, SLC35E3, VENTX, CRYGEP, ZNF431, PDHB, ZNF891, MRS2, ZNF738, METTL21A, ADAMTS19, GULP1, ERVMER34-1, DFFA, APH1A, PSIP1, GABRB3, TAOK2, SKA1, SLC25A16, FGF13, HMGB3,
ZNF8, AP4S1, HCAR1, SNRPD1, MARVELD3, RAB5C, USP28, NLN, FBRS, TSLIG3C, PKD1L2, PODXL, GRINA, GPC4, DNAJC5, AKT1, G3BP1, IDH1, GINS4, GCNT2, LIN28B, CCDC122, CHEK1, RRP15, TLCD2,
KIR3DX1, CHPF2, WDR12, TMEM170A, FGF4, MINK1, ZNF665, TPTEP1, BLTP2, ELOVL6, ZNF506, LDHB, ZNF99, SZRD1, FOXI3, ORC4, ZNF483, SEC61A1, CENPB, P2RX5-TAX1BP3, P4HB, ZNF713, ZNF273, CA14, INPPL1,
FAM168B, FAM120A, ZNF724, NUCB1, FLVCR1, ACOXL, OLA1P3, FZD7, ZNF320, RAB1B, IGF2BP3, ZNF716, ZNF93, PPP6R1, RAB35, ISY1-RAB43, TLN1, MCF2L2, MGAT4B, ZNF554, TRIM73, PAWR, ZNF101, GNB2, GINS1,
GLDC, SPC25, WDHD1, MOGS, EHBP1L1, SCLY, GANAB, PRKACA, ANOS1, CCDC150, ANKRD52, BNIP3P17, ZNF675, PLXNB2, ZNF674, XPNPEP3, ARHGEF2, SSB, TET1, RPP30, CHD3, RPS6KA5, QTRT2, TLE5, NAE1,
POU5F1B, TBC1D9B, CENPK, ZNF649, LRRN1, MYH9, LCTL, ZNF626, CHMP4B, TMEM266, CIC, ANAPC2, BAG4, OR7D2, ATP1A4, LRRC57, IGF2BP1, ZNF732, ZNF486, SACK1F, TRIM72, SLIRP, IZUMO2, LYRM4, SHISA9,
PLCXD1, MORN3, ACBD7, TRIM6, METTL8, EEF1E1, ZIC5, ZNF445, SNRPF, CAPNS1, CANT1, PCDHA4, BAG6, PICALM, POLR1G, ZNF589, ELF4, GNB1, ACADVL, SBF1, RNFT2, ABRACL, ORC6, TLK1, PHC2,
BCAT1, ROR1, TMEM259, CCNC, ARHGDIA, PRR19, ACOT11, U2AF2, UPF1, ZNF843, PDE4C, METTL2B, PCBD2, C5AR2, RPS6KA4, HERC2P8, MGAT4C, MTFMT, ESRP1, HAUS1, CFAP92, HERC2P5, ZIC3, ANXA6, OGFR

Transcription factor: NANOG (Nanog homeobox)
